Organism: Homo sapiens
Source: miEAA, miRTarBase mature

microRNAs (88):
hsa-miR-32-3p hsa-miR-196a-3p hsa-miR-6516-5p hsa-miR-4770 hsa-miR-508-5p hsa-miR-6500-3p hsa-miR-4797-5p hsa-miR-6808-5p hsa-miR-25-5p hsa-miR-208b-5p hsa-miR-26b-5p hsa-miR-1827 hsa-miR-766-3p hsa-miR-6088 hsa-miR-6720-5p hsa-miR-3187-5p hsa-miR-3145-5p hsa-miR-5197-3p hsa-miR-4649-3p hsa-miR-34b-3p hsa-miR-8055 hsa-miR-1910-3p hsa-miR-6851-5p hsa-miR-6884-5p hsa-miR-4309
hsa-miR-4695-5p hsa-miR-6507-5p hsa-miR-4478 hsa-miR-455-3p hsa-miR-5579-3p hsa-miR-208a-5p hsa-miR-1285-3p hsa-miR-4766-5p hsa-miR-320a-3p hsa-miR-3174 hsa-miR-8082 hsa-miR-3612 hsa-miR-146a-3p hsa-miR-4714-5p hsa-miR-891b hsa-miR-151a-3p hsa-miR-6086 hsa-miR-6746-5p hsa-miR-4785 hsa-miR-1228-3p hsa-miR-130a-3p hsa-miR-939-3p hsa-miR-6499-3p hsa-miR-6849-3p hsa-miR-4294
hsa-miR-485-5p hsa-miR-6514-5p hsa-miR-6860 hsa-miR-454-3p hsa-miR-4252 hsa-miR-759 hsa-miR-4534 hsa-miR-658 hsa-miR-612 hsa-miR-2467-3p hsa-miR-4295 hsa-miR-4722-5p hsa-miR-5189-5p hsa-miR-3666 hsa-miR-4708-5p hsa-miR-1289 hsa-miR-940 hsa-miR-650 hsa-miR-6893-5p hsa-miR-3689d hsa-miR-6511a-5p hsa-miR-130b-3p hsa-miR-6512-3p hsa-miR-1227-3p hsa-miR-3929
hsa-miR-661 hsa-miR-4802-5p hsa-miR-129-5p hsa-miR-143-3p hsa-miR-7160-5p hsa-miR-6807-5p hsa-miR-4257 hsa-miR-4537 hsa-miR-3614-5p hsa-miR-377-5p hsa-miR-301a-3p hsa-miR-301b-3p hsa-miR-3198

microRNA set: RNF125
